Set: dermal microvascular endothelial cell
Species: Homo sapiens
Database: Harmonizome dataset TISSUES Text-mining Tissue Protein Expression Evidence Scores
Set type: tissue
Association: protein-tissue associations from automated text-mining of biomedical literature
Measurement: association by text-mining

Genes (137):
ATR, SELE, ICAM1, VCAM1, TNF, VEGFA, FGF2, CD36, CDH5, CCR10, SCARB2, HBA1, HBA2, IL1A, SCARB1, AAMP, CXCL8, PROX1, ANGPT2, VEGFC, KDR, FN1, EFNA2, IL1B, MSN,
THBS1, PDPN, FLT4, F2R, CADM1, CCL27, LYVE1, ANGPT1, SRC, THBS2, COL18A1, CXCL1, RAC3, AKT1, RAC1, VWF, CCL2, MMP2, FUT1, ANTXR1, RSU1, CXCL5, NOS3, ADAMTS8, SEBOX,
C1QBP, MIR148B, CXCL16, HECA, TIE1, CXCR1, TAC1, CXCR2, TIMP1, EPHA2, TRPC1, RPL4, STAT3, PCSK1, TEAD4, CCL5, FGF13, RCN1, THBS3, CX3CL1, CASP3, NPS, SLC7A11, ANG, TGFB1,
ITGA9, SMARCE1, GSX1, HIF1A, FLT1, CTSV, MMP1, TACC3, ESAM, GPR4, SUB1, MFAP2, CBL, LY9, ANXA5, ABL2, SERPINF1, NRN1, THY1, EGFL7, SLCO2A1, CCN2, FGF17, CCL20, CXCL12,
CTSB, JUN, LTBP3, DUSP5, RELA, CTAG2, CD58, LTBP2, MAPK3, FBLN2, MTOR, CDK4, IL6, MAPK7, JUP, MMP26, GPR55, CDKN2A, MMP9, IL31, EFEMP1, ITGAM, GYPC, ENO1, GPR135,
HMGB1, RBL2, PTPRJ, LARS1, CCND1, ATF4, RGS5, CD34, JAM3, CD44, CTSS, LAMB2
